# Simpson-Golabi-Behmel syndrome type 1

Organism: Mus musculus
Source: Rat Genome Database disease ontology annotations
Evidence codes: IAGP association of genotype and phenotype; IMP mutant phenotype; ISO sequence orthology

A syndrome characterized by pre- and postnatal overgrowth and craniofacial, skeletal, cardiac and renal abnormalities and has material basis in mutation in the gene encoding glypican-3 (GPC3) on chromosome Xq26.

Genes annotated directly (5):
- Gpc3 (glypican 3): IAGP from MouseDO; IMP PMID:10402475; ISO from CTD; 2 more
- Gpc4 (glypican 4): ISO from ClinVar PMID:25741868
- Med12 (mediator complex subunit 12): ISO from ClinVar PMID:25741868
- Ofd1 (OFD1, centriole and centriolar satellite protein): ISO from ClinVar PMID:12595504
- Retsat (retinol saturase (all trans retinol 13,14 reductase)): ISO from CTD PMID:19139408

Identifier: DOID:0060248
Synonyms: bulldog syndrome; DGSX; DGSX Golabi-Rosen syndrome; dysplasia gigantism syndrome, X-linked; Golabi-Rosen syndrome; mental retardation-overgrowth syndrome
Parent terms: is a X-linked recessive disease; is a intellectual disability; is a congenital heart disease; is a syndrome; is a Cardiac Arrhythmias; is a Gigantism
